HPO Gene-Disease Associations
Organism: Homo sapiens
Source: Harmonizome
Phenotype-causing gene mutations of human phenotypes from disease knowledgebases

## corpus callosum atrophy
The presence of atrophy (wasting) of the corpus callosum. (Human Phenotype Ontology, HP_0007371)
Genes: AIMP1, ATP8A2, HSD17B4, L2HGDH, LMNB1

## agenesis of the diaphragm
Congenital lack, i.e., aplasia of the diaphragm. (Human Phenotype Ontology, HP_0008986)
Genes: HYLS1

## hand tremor
Genes: PDK3, SMN1, TFG

## choroidoretinal degeneration
Genes: RP2

## plantar crease between first and second toes
The presence of unusually deep creases (ridges/wrinkles) on the skin of sole of foot located between the first and second toe. (Human Phenotype Ontology, HP_0008107)
Genes: CREBBP

## agenesis of maxillary incisor
Genes: B3GLCT, BLM, NAA10

## generalized hyperkeratosis
Genes: GJB3, GJB4

## medial deviation of the foot
Genes: CANT1

## hyperkalemic metabolic acidosis
Genes: INVS

## generalized seborrheic dermatitis
Genes: C5

## marginal corneal dystrophy
Genes: CYP4V2

## common atrium
Complete absence of the interatrial septum with common atrioventricular valve and two atrioventricular connections. (Human Phenotype Ontology, HP_0011565)
Genes: GDF1

## hip osteoarthritis
Genes: CLCN7, COL2A1, COMP, SMAD3, TRAPPC2

## abnormal cervical curvature
The presence of an abnormal curvature of the cervical vertebral column. (Human Phenotype Ontology, HP_0005905)
Genes: CHRNA1, CHRND, CHRNG, FLNB, SLC26A2

## intermittent lactic acidemia
An intermittent (discontinuous) form of lactic acidemia. (Human Phenotype Ontology, HP_0004913)
Genes: TAFAZZIN

## quadriceps muscle atrophy
Muscular atrophy involving the quadriceps muscle. (Human Phenotype Ontology, HP_0009050)
Genes: ANO5

## liver abscess
The presence of an abscess of the liver. (Human Phenotype Ontology, HP_0100523)
Genes: CTSC, CYBA, CYBB, NCF1, NCF2, NCF4

## punctate vertebral calcifications
The presence of punctiform calcification of the bone of the vertebral bodies. (Human Phenotype Ontology, HP_0008420)
Genes: EBP, LBR

## vertical clivus
An abnormal vertical orientation of the clivus (which normally forms a kind of slope from the sella turcica down to the region of the foramen magnum). (Human Phenotype Ontology, HP_0010559)
Genes: FLNA, ZSWIM6

## duodenal ulcer
Adding UMLS CUI for Curling Ulcer C0013295. (Human Disease Ontology, DOID_1724)
Genes: PLG

## spasticity of facial muscles
Spasticity of one or more muscles innervated by the facial nerve. (Human Phenotype Ontology, HP_0002491)
Genes: ALS2

## impaired myocardial contractility
Genes: ABCC9, CSRP3

## subarachnoid hemorrhage
Hemorrhage occurring between the arachnoid mater and the pia mater. (Human Phenotype Ontology, HP_0002138)
Genes: ACVRL1, DOCK8, ENG

## posterior rib fusion
Complete or partial merging of the posterior part of adjacent ribs. (Human Phenotype Ontology, HP_0000913)
Genes: TBX6

## limited shoulder movement
A limitation of the range of movement of the shoulder joint. (Human Phenotype Ontology, HP_0006467)
Genes: RECQL4

## precocious atherosclerosis
Genes: LMNA

## neutral hyperaminoaciduria
Genes: SLC6A19

## first dorsal interossei muscle atrophy
Genes: BSCL2, GARS1

## abnormality of the caudate nucleus
An abnormality of the caudate nucleus. (Human Phenotype Ontology, HP_0002339)
Genes: TREM2, TYROBP, VPS13A

## generalized hirsutism
Abnormally increased hair growth over much of the entire body. (Human Phenotype Ontology, HP_0002230)
Genes: GNE, HSPG2

